GO term: right ventricular cardiac muscle tissue morphogenesis
Species: Gallus gallus
Database: Gene Ontology annotations
Description: The process in which the anatomical structures of the right cardiac ventricle muscle are generated and organized.
Identifier: GO:0003221
Synonyms: right ventricle myocardium morphogenesis
Parent terms: is a ventricular cardiac muscle tissue morphogenesis; part of cardiac right ventricle morphogenesis
Aspect: biological process
Evidence codes: IEA electronic annotation

Genes annotated directly (2):
- NKX2-5 (NK2 homeobox 5): involved in, IEA
- ZFPM2 (zinc finger protein, FOG family member 2): involved in, IEA
